Organism: Acinetobacter baumannii AB5075
Source: iModulonDB, dataset precise139
Method: independent component analysis of an RNA expression compendium
Expression variance explained: 0.37%

Member genes:
- ABUW_0357: hypothetical protein
- ABUW_0684: coproporphyrinogen III oxidase [Coenzyme transport and metabolism]
- ABUW_1233: OmpW family protein [Cell wall/membrane/envelope biogenesis]
- ABUW_2166: hypothetical protein
- ABUW_2167: iron-regulated membrane protein [Function unknown]
- ABUW_2965: hypothetical protein
- ABUW_2980: hypothetical protein [Function unknown]
- ABUW_2981: heme oxygenase [Inorganic ion transport and metabolism]
- ABUW_2983: hypothetical protein [Post-translational modification, protein turnover,and chaperones]
- ABUW_2984: hypothetical protein [Function unknown]
- ABUW_2985: hypothetical protein [Inorganic ion transport and metabolism]
- ABUW_3351: heme oxygenase-like protein [Function unknown]

iModulon: Unc-10 iModulon
Function: Uncharacterized iModulon 10
Category: Uncharacterized
